Organism: Homo sapiens
Source: miEAA, miRTarBase mature

microRNAs (12):
- hsa-miR-3972
- hsa-miR-6720-5p
- hsa-miR-6512-3p
- hsa-miR-766-3p
- hsa-miR-3925-3p
- hsa-miR-3194-5p
- hsa-miR-6849-3p
- hsa-miR-6727-3p
- hsa-miR-4722-3p
- hsa-miR-6747-3p
- hsa-miR-4267
- hsa-miR-1202

microRNA set: SPNS3
